phototransduction, UV
Canis lupus familiaris, Gene Ontology annotations

The sequence of reactions within a cell required to convert absorbed photons from UV light into a molecular signal; ultraviolet radiation is electromagnetic radiation with a wavelength in the range of 10 to 400 nanometers.

Identifier: GO:0007604
Synonyms: phototransduction, ultraviolet light; phototransduction, ultraviolet radiation; phototransduction, UV light; phototransduction, UV radiation
Parent terms: is a phototransduction; is a detection of UV; is a cellular response to UV
Aspect: biological process
Evidence codes: IEA electronic annotation

Genes annotated directly (1):
- OPN5 (opsin 5): involved in, IEA
